Paraganglioma of head and neck
Homo sapiens, Human Phenotype Ontology gene annotations

Identifier: HP:0002864
Synonyms: Paragangliomas, head and neck
Parent terms: is a Paraganglioma
Child terms with annotated genes: Vagal paraganglioma (2); Glomus jugular tumor (5); Glomus tympanicum paraganglioma (2); Carotid paraganglioma (1)

Genes with this phenotype in their diseases (17):
- DLST (dihydrolipoamide S-succinyltransferase): Hereditary pheochromocytoma-paraganglioma (ORPHA:29072, frequent)
- DNMT3A (DNA methyltransferase 3 alpha): Sporadic pheochromocytoma/secreting paraganglioma (ORPHA:276621, frequent)
- EPAS1 (endothelial PAS domain protein 1): Sporadic pheochromocytoma/secreting paraganglioma (ORPHA:276621, frequent)
- FH (fumarate hydratase): Hereditary pheochromocytoma-paraganglioma (ORPHA:29072, frequent)
- KIF1B (kinesin family member 1B): Hereditary pheochromocytoma-paraganglioma (ORPHA:29072, frequent)
- MAX (MYC associated transcriptional regulator X): Hereditary pheochromocytoma-paraganglioma (ORPHA:29072, frequent)
- MDH2 (malate dehydrogenase 2): Hereditary pheochromocytoma-paraganglioma (ORPHA:29072, frequent)
- NF1 (neurofibromin 1): Hereditary pheochromocytoma-paraganglioma (ORPHA:29072, frequent)
- RET (ret proto-oncogene): Hereditary pheochromocytoma-paraganglioma (ORPHA:29072, frequent); Sporadic pheochromocytoma/secreting paraganglioma (ORPHA:276621, frequent)
- SDHA (succinate dehydrogenase complex flavoprotein subunit A): Hereditary pheochromocytoma-paraganglioma (ORPHA:29072, frequent)
- SDHAF2 (succinate dehydrogenase complex assembly factor 2): Hereditary pheochromocytoma-paraganglioma (ORPHA:29072, frequent)
- SDHB (succinate dehydrogenase complex iron sulfur subunit B): Hereditary pheochromocytoma-paraganglioma (ORPHA:29072, frequent); Sporadic pheochromocytoma/secreting paraganglioma (ORPHA:276621, frequent); pheochromocytoma/paraganglioma syndrome 4 (OMIM:115310, 3/9)
- SDHC (succinate dehydrogenase complex subunit C): Hereditary pheochromocytoma-paraganglioma (ORPHA:29072, frequent)
- SDHD (succinate dehydrogenase complex subunit D): Hereditary pheochromocytoma-paraganglioma (ORPHA:29072, frequent); pheochromocytoma/paraganglioma syndrome 1 (OMIM:168000, 6/49); Sporadic pheochromocytoma/secreting paraganglioma (ORPHA:276621, frequent)
- SLC25A11 (solute carrier family 25 member 11): Hereditary pheochromocytoma-paraganglioma (ORPHA:29072, frequent)
- TMEM127 (transmembrane protein 127): Hereditary pheochromocytoma-paraganglioma (ORPHA:29072, frequent)
- VHL (von Hippel-Lindau tumor suppressor): Hereditary pheochromocytoma-paraganglioma (ORPHA:29072, frequent); Sporadic pheochromocytoma/secreting paraganglioma (ORPHA:276621, frequent)
